Bowen's Disease
Homo sapiens, DisGeNET, curated associations

UMLS: C0006079
Class: Neoplastic Process

Associated genes (4):
- CCND1 (cyclin D1): score 0.32; CTD; 1 papers
- NRF1 (nuclear respiratory factor 1): score 0.30; CTD; 1 papers
- TFAM (transcription factor A, mitochondrial): score 0.30; CTD; 1 papers
- PPARGC1A (PPARG coactivator 1 alpha): score 0.30; CTD; 1 papers
